Organism: Homo sapiens
Source: Gene Ontology annotations
Aspect: biological process
Evidence codes: IDA direct assay; IEA electronic annotation; IMP mutant phenotype; ISS sequence or structural similarity; NAS non-traceable author statement; TAS traceable author statement

Genes annotated directly (20):
- CHD3 (chromodomain helicase DNA binding protein 3): involved in, NAS PMID:22560079
- CHD4 (chromodomain helicase DNA binding protein 4): involved in, NAS PMID:22560079
- GATAD2A (GATA zinc finger domain containing 2A): involved in, NAS PMID:22560079
- GATAD2B (GATA zinc finger domain containing 2B): involved in, NAS PMID:22560079
- GDNF (glial cell derived neurotrophic factor): involved in, TAS PMID:23626767
- HDAC1 (histone deacetylase 1): involved in, NAS PMID:22560079
- HDAC2 (histone deacetylase 2): involved in, NAS PMID:22560079
- MBD3 (methyl-CpG binding domain protein 3): involved in, NAS PMID:22560079
- MIR146A (microRNA 146a): involved in, IDA (occurs in neural stem cell) PMID:29384235
- MIR302B (microRNA 302b): involved in, IMP PMID:21490602
- MIR372 (microRNA 372): involved in, IMP PMID:21490602
- MTA1 (metastasis associated 1): involved in, NAS PMID:22560079
- MTA2 (metastasis associated 1 family member 2): involved in, NAS PMID:22560079
- MTA3 (metastasis associated 1 family member 3): involved in, NAS PMID:22560079
- NSUN2 (NOP2/Sun RNA methyltransferase 2): involved in, ISS
- OCIAD1 (OCIA domain containing 1): involved in, ISS; IEA
- RBBP4 (RB binding protein 4, chromatin remodeling factor): involved in, NAS PMID:22560079
- RBBP7 (RB binding protein 7, chromatin remodeling factor): involved in, NAS PMID:22560079
- SMYD5 (SMYD family member 5): involved in, IMP PMID:28951459; ISS; IEA
- TGFBR2 (transforming growth factor beta receptor 2): involved in, IMP PMID:21490602

Complexes and other annotated entities (2):
- Hsa-Mir-147-v1_3p (mature (guide)): involved in, IDA (occurs in neural stem cell) PMID:29384235
- MBD3/NuRD nucleosome remodeling and deacetylase complex: involved in, NAS PMID:22560079

Further genes annotated to more specific terms (50):
PDGFRA, KAT5, HOXB4, LBH, SP7, REST, GSK3B, WNT3, METTL3, SLC4A11, SIRT6, NELFB, SOX9, EIF2AK2, PRKDC, N4BP2L2, JAG1, NR6A1, HES1, NKX2-5, ITCH, NFE2L2, TBX5, HSPA9, HES5,
LTBP3, TRIM6, NUDT21, MTCH2, NOTCH1, TMSB4X, PUS7, PRICKLE1, FZD1, YTHDF2, FOXC1, ESRRB, HNRNPU, PTN, TGFB2, DHX36, OSM, SOX5, SOX6, NR5A2, SETD1A, RBM24, TCF15, ABL1, ZFP36L2

GO term: regulation of stem cell differentiation
Any process that modulates the frequency, rate or extent of stem cell differentiation.
Identifier: GO:2000736
Parent terms: is a regulation of cell differentiation
Regulates: regulates stem cell differentiation
Child terms with annotated genes: regulation of cardioblast differentiation (5); regulation of hematopoietic stem cell differentiation (16); negative regulation of stem cell differentiation (19); positive regulation of stem cell differentiation (19); regulation of mesenchymal stem cell differentiation (11)
